Compounds and their targets, Probes & Drugs
Organism: Homo sapiens

vizenpistat: ENPP1 (inhibitor; biochemical pActivity 8.22)
ENPP1 inhibitor 27: ENPP1 (inhibitor; biochemical pActivity 8.92; cellular pActivity 8.64)
ISM5939: ENPP1 (inhibitor; biochemical pActivity 9.27; cellular pActivity 7.0)
ISM5939: ENPP1 (inhibitor; biochemical pActivity 9.35)
PD085803: ENPP2 (biochemical pActivity 4.15); ENPP1 (biochemical pActivity 7.53; cellular pActivity 4.83); ENPP3 (biochemical pActivity 4.17)
PD218849: ENPP2 (biochemical pActivity 5.0)
PD087065: ENPP2 (biochemical pActivity 5.05)
BI 3017: ENPP2 (biochemical pActivity 5.05)
PD216874: ENPP2 (biochemical pActivity 5.3)
PD180533: ENPP2 (biochemical pActivity 5.4); FAAH (biochemical pActivity 4.89)
PD242568: ENPP2 (biochemical pActivity 6.4; cellular pActivity 6.94); LPAR1 (cellular pActivity 4.85)
HA-155: ENPP2 (biochemical pActivity 7.22)
Complex heterocyclic compound 1: ENPP2 (biochemical pActivity 7.3)
S32826: ENPP2 (biochemical pActivity 7.34); DGAT2 (biochemical pActivity 8.25)
HA130: ENPP2 (biochemical pActivity 7.55; cellular pActivity 7.55)
HA130: ENPP2 (biochemical pActivity 7.62)
anti-BrP-LPA: ENPP2 (biochemical pActivity 7.66); LPAR1 (antagonist; biochemical pActivity 5.9)
ATX inhibitor 5: ENPP2 (biochemical pActivity 7.82)
PAT-505: ENPP2 (biochemical pActivity 8.01)
CBT-295: ENPP2 (biochemical pActivity 8.03)
HA155: ENPP2 (biochemical pActivity 8.24; cellular pActivity 8.25)
PD128482: ENPP2 (biochemical pActivity 8.4)
ATX inhibitor 11: ENPP2 (biochemical pActivity 8.57)
Pyridine and pyrimidine derivative 1: ENPP2 (biochemical pActivity 8.59)
Autotaxin-IN-3: ENPP2 (biochemical pActivity 8.62)
ATX inhibitor 1: ENPP2 (biochemical pActivity 8.66; cellular pActivity 8.5)
Heteroaromatic ring derivative 4: ENPP2 (biochemical pActivity 8.7)
PAT-347: ENPP2 (biochemical pActivity 8.7)
PD175017: ENPP2 (biochemical pActivity 9.0)
Trypan red: ENPP2 (cellular pActivity 4.9)
ML328 Analog: ENPP2 (cellular pActivity 5.11)
TETRAPHENYLPORPHINE TETRASULFONIC ACID: ENPP2 (cellular pActivity 5.11)
ML328: ENPP2 (cellular pActivity 6.1)
BIO-32546: ENPP2 (inhibitor; biochemical pActivity 6.3)
inhibitor 32 [PMID: 29620892]: ENPP2 (inhibitor; biochemical pActivity 7.22)
ONO-8430506: ENPP2 (inhibitor; biochemical pActivity 8.29)
example 31 (24) [WO2012005227]: ENPP2 (inhibitor; biochemical pActivity 8.3)
CUDETAXESTAT: ENPP2 (inhibitor; biochemical pActivity 8.3; cellular pActivity 8.17)
example 2 [WO2013054185]: ENPP2 (inhibitor; biochemical pActivity 8.59)
BI-2545: ENPP2 (inhibitor; biochemical pActivity 8.66)
